# intermediate stratum of CoPV

Organism: Mus musculus
Source: Enrichr library Allen Brain Atlas
Set type: genes expressed above or below the brain average in a brain structure
Resource: http://www.brain-map.org/

Up-regulated or higher (301):
Ache Adam17 Adamts16 Adra2b Adss1 Agxt2 Airim Aldh1a2 Aldh1l1 Aldh5a1 Aldoc Ang Ankrd34b Ankrd44 Anxa10 Asl Aspa Atp5mc3 Auh B3gat3 Batf Bcl10 Bend6 Bmper Bnc2
Brd1 Btbd16 Btn2a2 C11ORF91 C14ORF180 C16ORF74 C2cd4c C6ORF136 C9ORF9 Cachd1 Cacna2d2 Caprin2 Cavin4 Cd209b Cd83 Cdc37l1 Cdc7 Cdh24 Cdhr4 Cer1 Chordc1 Chrm2 Chrna4 Cldnd2 Clec5a
Clgn Col11a1 Col15a1 Col16a1 Copg2 Crebl2 Crebzf Csrp1 Ctns Ctps1 Cubn Cxcl5 Cygb Dand5 Dcp2 Ddx11 Ddx31 Ddx4 Dmac2 Dmbx1 Dnaaf19 Dnajc27 Dsg4 Dync2h1 Edil3
Efcab7 Eml2 Endod1 Epha8 Ephb1 Ergic2 Esrrb F2rl2 Fam81b Fbxo3 Fbxo9 Fcrl1 Ffar3 Fn3k Fxyd3 Fyttd1 Fzd1 Gad2 Gjc3 Glp1r Gls2 Gmppb Gpr160 Gpr20 Gpr35
Grin2d Grin3a Gstcd Gtf3c6 H2aj H2bc7 Hcn2 Hcrtr2 Heatr5a Hes3 Hexim2 Hgsnat Hilpda Hjurp Hnrnpa2b1 Htr2c Igbp1 Il10 Il33 Insc Irf6 Irx2 Iscu Kbtbd3 Kcnab3
Kcnh8 KIAA0930 Kif18b Kntc1 KRTAP13-2 Lbh Lefty2 Lgi3 Limk1 Lin28b Llgl1 Lrr1 Lrrc3b Lrrcc1 Lta4h Ltbp3 Lypd6b Lyrm4 Mab21l1 Map4k2 Marchf3 Mastl Mboat1 Med1 Mettl15
MGC50722 Micos10 Mkrn1 Mobp Mog Mpl Mtmr2 Mttp Mycbpap Myo3b Nacc2 Nat8l Nbas Ndufb5 Ndufs1 Nell1 Neurog1 Nkrf Nlrc5 Nol7 Nova1 Npas1 Nr1d2 Nr2e3 Nrip2
Nsmaf Nsun4 Ntaq1 Nudt13 Odad2 Opalin Or11h6 OR13C8 Or2ag1 Or2b11 Or4k5 Or52b4 Osbpl9 Pabir2 Papln Pate2 Pax3 Pbk Pcgf5 Pdp2 Pgm3 Phb1 Phlpp1 Pi15 Pigl
Pik3r6 Pip5kl1 Pitx2 Plb1 Pld5 Plekhb2 Pnkd Pnpla6 Ppie Ppm1n Prss21 Psd4 Ptpn11 Pygm Qrfpr Rab34 Rbpms2 Rcan2 Rdx Rfx6 Rgs6 Ribc1 Ripk3 Rln1 Rnd1
Rps15a Sack1d Sars2 Scn3a Sec24b Sema3f Septin4 Shcbp1 Slc10a3 Slc12a2 Slc13a2 Slc17a6 Slc35h1 Slc39a14 Slc45a1 Slc67a1 Slc6a11 Slc8a3 Slco4c1 Slu7 Snapc2 Sp1 Spats1 Specc1 Spin4
Spink1 St3gal6 Stag3 Steap2 Stk32b Stxbp1 Syt2 TAS2R10 Tbc1d14 Tbc1d22a Tcf7l2 Tektl1 Tfap2d Th Thoc5 TMEM110-MUSTN1 Tmem239 Tmem45b Tmprss3 Tnc Trim66 Trnt1 Trpm1 Tspan2 Ttn
Ttpa Ttyh2 Tubgcp3 Uap1l1 Ubfd1 Ugdh Ugt2a2 Unc5b Ush2a Usp8 Vamp1 Vamp4 Vwa5b2 Wscd1 Yars1 Zbtb11 Zcchc17 Zfp560 ZNF175 ZNF205 ZNF23 ZNF358 ZNF395 ZNF566 ZNF606
ZNF726

Down-regulated or lower (300):
Abhd5, Acadm, Acer1, Acot12, Acsl4, Actn4, Adam20, ADH1C, Adh7, Aebp1, Agbl1, Ahsg, Ajap1, Amacr, Angpt4, Ankle1, Ankrd2, Ano7, Aqr, Arhgap6, Arpc2, Arrdc2, Atad2, Atp10a, Atp6v0a4,
B3gat2, B3gnt7, Bcl2l10, Bcl7c, Bcl9l, Bcorl1, Bloc1s3, Brms1, Btla, Bub1, Bzw2, C11ORF24, C11ORF86, C19ORF25, C1ORF56, C1ORF74, C5ORF28, C8ORF4, Cacng4, Cbr4, Ccdc122, Ccdc39, Ccdc80, Ccl2, Ccn4,
Cd28, Cd86, Cdh26, Cdkn2a, Cep152, Cep350, Cep57, Chlsn, Cip2a, Cisd3, Clca1, Cldn10, Cnksr2, Cntd1, Cntf, Commd1, Cpxcr1, Cripto, Crybb1, Crygb, Csf3, CST9L, Ctdspl, Ctsz, Cyb5rl,
CYP3A7, Dcbld1, Ddr2, Dhrs7c, Dhx40, Dnase2a, Dppa2, Ears2, Egfl6, Elovl3, Enpp3, Eps8l3, Ermap, Esr2, F2, Faim, Fam47c, Farp1, Fars2, Fasl, Fbxo48, Fmo5, Fndc3b, Foxo1, Foxr1,
Fpr2, Frg1, Fuz, Fxyd1, Fzd9, Gask1b, Gbp4, Gcnt2, Gdf9, Gemin4, Get4, Ggt6, Glce, Gmds, Gpn2, Gpr174, Gpr45, Gprasp3, Gsdma, Guca1a, Habp2, Hao1, Hbp1, Heatr6, Hesx1,
Hivep3, Hoxa7, Hpse, Hsd3b1, Hspb3, Htr3a, Il10ra, Il12rb2, Il16, Il17f, Il1rl2, Il20ra, Il21r, Il2rb, Insrr, Irx4, Itgb3bp, Jmjd4, Jmjd8, Kctd19, Kctd21, Kctd6, Kmo, Kng1, Krt24,
Krt27, Krt31, Lama3, Laptm4b, Larp1, Lclat1, Lrrc30, Lrrc40, Lrrc8a, Lrrk2, Ltbp1, Ltf, Ly86, Magt1, Manbal, Mapk15, Mbl2, Metrnl, Mfap5, Mob1b, Mpped2, Mrc2, Mrgpre, Ms4a1, Pip,
Mtr, Mybpc2, Myh3, Myl2, Myo1e, Myoz1, Nek5, Nipsnap3a, Nlrp3, Nnmt, Nsmce1, Nuak1, Oas2, Or13a1, Or5i1, OR5J2, Otol1, P2ry10, P4ha2, Padi1, Panx3, Pcdh8, Pcdha7, Pcdhac1, Pdia5,
Pdzk1ip1, Pglyrp3, Pla2g10, Plbd1, Pnp, Pnrc2, Ppat, Ppfia2, Prdx4, Prelid2, Prkaa2, Prlhr, Proc, Prss22, Qpct, Rasl11b, Rbmx, Rdm1, Rem2, Rfc3, Rftn2, Rnf144b, Rnf20, Rnf7, Ror1,
Rpia, Rspo2, Rtl3, Sardh, Saxo2, Scn9a, Sdcbp2, Sdr16c5, Seh1l, Sema3a, Sgo1, Sgpp1, Sh2d1a, Shbg, Skap1, Slc17a3, Slc22a12, Slc30a4, Slc35f4, Slc39a6, Slc45a2, Slc4a11, Slc68a1, Lat2, Smg5,
Smyd4, Snta1, Srbd1, Srsf11, Steap1, Stk26, Stk4, Stra6, Stx2, Surf4, Tas2r142-ps5, Tbl1x, Tbx4, Thbs2, Thumpd1, Timd4, Tlr6, Tm2d2, Tm7sf2, Tmco4, Tmem101, Tmem132c, Tmem237, Tmem9b, Tnfrsf11b,
Tor1a, Trim27, Tspan31, Ttr, Txn1, Uhrf2, Unc119b, Wfdc9, Wipf1, Xpa, Xylb, Yipf7, Zbtb12, Zbtb22, Zbtb44, Zdhhc18, Zfand5, Zfp41, Zfp42, Zfp474, Zfp770, ZNF362, ZNF446, ZNF764, Zxdc
